# ZNF517 (zinc finger protein 517)

Organism: Homo sapiens
Source: ChEA3 tissue library, prostate
Content: genes co-expressed with the factor in samples of this tissue

Co-expressed genes (300):
ITGA2B, CELP, RP11-473P24.2, EIF5AP2, ANKK1, AC115617.2, ZNF177, ARHGEF11, RP11-302B13.5, KRT18P64, ZNF736P8Y, RP11-385M4.3, CH507-42P11.1, MTND6P2, AC097533.1, TUBBP2, RPL21P12, EIF1AXP2, TBC1D27P, RP11-1094M14.7, RSL24D1P1, WASH2P, PNRC2P1, ZNF707, FTH1P21,
KRT18P62, MEGF6, ARHGAP42P4, RHOQP2, IL6STP1, RPL7AP14, PRSS55, RGN, RPL37P2, NPAS4, U91328.2, INKA2, WDTC1, SPATA21, CD300LF, SPDYE22P, RETN, CD1D, PAICSP4, IGHEP2, ERLN, RGSL1, RP11-1217F2.9, TMEM221, LLNLF-173C4.1,
DENND4B, MINDY1, SAXO2, SNHG28, VSIG8, TASL, DUXA, AGO4, NEK8, AL590762.11, PHC2, SEMA6C, QPCTL, FTLP3, RP11-1099M24.7, TPMTP1, RP11-638I8.1, AQP4, RP11-413E1.2, ABC13-47656900H15.1, RP1-102E24.1, RP11-403B2.3, RP1-317E23.6, FCGR1CP, TNFRSF1B,
RXFP4, RP11-403I13.10, RP11-190A12.7, NPM1P14, MTND4LP30, FTH1P22, FSD2, CC2D1B, HINT3, UTS2, FCRL6, AC010522.1, NADK, SLC25A52, RP11-569G9.7, S100A9, RP1-228H13.2, APOC1P1, RP5-892F13.2, FNDC7, RP11-558F24.2, RP11-20I23.3, HSD3BP4, RP4-620F22.3, BLACE,
ETV3L, MTX1LP, MIB2, RP11-430G17.1, S100A5, RP11-216N14.5, NTRK1, RAD1P2, SERBP1P1, CD1B, CIMAP2, MT2P1, RP5-1065J22.2, ZNF250, LGALS2, MYBPC3, CYCSP51, RP5-1118D24.2, CHIAP1, MPTX1, RP11-272L13.2, RP11-666A1.7, HMGN1P5, FGR, UBE4B,
RP5-908D6.1, OR10J2P, RP11-451O13.1, NRBF2P3, AC037459.4, C2orf80, CD1A, FOXI3, CSF3R, RP11-404O13.4, RPL26P9, RP5-1053E7.3, RP11-347J14.4, RPL7AP15, RP4-604A21.1, HSPE1P25, RP11-231P20.5, CYP21A1P, C10orf62, FLT4, TIPE2, RP11-540D14.8, MNDA, RP5-875O13.7, CTSS,
DPPA2, PTPRU, FCER1A, DZANK1, SH2D2A, PADI4, CICP27, FCGR2A, CELF3, THEMIS2, ZDHHC18, CD53, PBXIP1, RP4-717I23.2, MAP2K4P1, KRT8P45, ACBD4, RP11-759F5.1, VHLL, MRPL53P1, ANKRD55, HORMAD1, TTC24, CTC-441N14.4, H6PD,
YTHDF2P1, RPL39P6, AMPD2, RP11-363H12.1, PRAMEF1, AKR1B10P2, C11orf21, SDHDP6, VRTN, RP11-272L13.4, PTAFR, ABC13-48559800H2.1, GAPDHP32, RP11-680E19.1, CFAP45, KCNAB2, RP11-82K18.2, DBIL5P2, AIM2, COX6CP13, XCR1, CTC-539A10.7, SMAP2, RPS3AP12, TCL1A,
LRRC71, RPEP3, ACP7, CTD-2547L16.3, LYL1, NPHP4, RP11-4K3__A.3, FCRL3, FABP2, RPS13P2, RP1-125I3.4, RP11-182I10.1, RP11-182I10.2, C2CD4D, RP3-476K8.4, THEM5, YY1AP1, ACAD10, TNFSF11, HTR3B, S100A7A, FCRL1, UBE2L5, RP11-603J24.7, CD1C,
GDPD2, TSEN15P2, TUBBP10, ACE, MIOX, PRDM14, RP11-216N14.7, MROH7-TTC4, RP11-274B21.12, CAGE1, MT1XP1, DOCK8-AS1, GAPDHP33, MARK4, ANKRD13D, CNR2, GPR132, CLCA3P, KCTD7, FAM178B, SLC2A14, RP11-430H12.2, GNAT2, MTMR11, CD5L,
BHMT, ZNF687, RP5-849H19.2, TMCO2, CIMIP5, GPR173, SLC35E2A, AC243756.1, S100A8, RP11-492D6.3, RAD51L3-RFFL, NCKAP5L, FCGR1A, RP11-235D19.2, SLC2A3P2, PNPLA1, PADI2, HEXD, AQP10, TRIM46, ITGB1BP2, TMEM213, CRTC2, CROCCP2, RP3-477M7.5,
HEATR4, ARHGEF2, AL365202.1, DNAJB7, SKOR2, EFCAB5, NLRP12, FCRL2, CDC42SE1, HLA-DOB, RP11-446E24.4, DDX11L1, FKBP9P1, SEMA4C, POU5F1P4, LY6G5B, CH17-125A10.1, ZAN, LLNLF-173C4.2, TTBK1, UBXN11, TERB2, RP4-641G12.3, PRDX3P2, NAP1L4P1
